cerebral cavernous malformation
Rattus norvegicus, Rat Genome Database disease ontology annotations

A cerebrovascular disease that is characterized by dilated blood-filled capillaries lacking structural support.

Identifier: DOID:0060669
Synonyms: brain cavernous hemangioma; brain cavernous hemangiomas; CAM; Cavernous Angioma, Central Nervous System; Cavernous Angiomatous Malformation; cavernous angiomatous malformations
Parent terms: is a cavernous hemangioma; is a central nervous system hemangioma; is a cerebrovascular disease; is a Central Nervous System Vascular Malformations
Child terms with annotated genes: Familial Cerebral Cavernous Malformation (8)
Evidence codes: ISO sequence orthology; ISS sequence or structural similarity

Genes annotated directly (10):
- Ccm2 (CCM2 scaffold protein): ISO from CTD PMID:18154020; ISO from ClinVar PMID:25741868
- Fgb (fibrinogen beta chain): ISO from ClinVar PMID:25741868
- Flt1 (Fms related receptor tyrosine kinase 1): ISO PMID:11220380
- Kdr (kinase insert domain receptor): ISO PMID:11220380
- Krit1 (KRIT1, ankyrin repeat containing): ISO from CTD; ISO from ClinVar PMID:10508515; ISO PMID:14755725; 1 more | susceptibility, ISO PMID:15079030
- Notch3 (notch receptor 3): ISO from ClinVar PMID:25741868
- Pdcd10 (programmed cell death 10): ISO from CTD; ISO from ClinVar PMID:15543491
- Pik3ca (phosphatidylinositol-4,5-bisphosphate 3-kinase, catalytic subunit alpha): ISO from ClinVar PMID:15016963
- Pon1 (paraoxonase 1): susceptibility, ISO PMID:26122242
- Pten (phosphatase and tensin homolog): ISO PMID:19061355

Further genes annotated to more specific terms (4):
Ace, Cand2, Map3k3, Ptgis
